GO term: phosphatidylglycerophosphatase activity
Species: Canis lupus familiaris
Database: Gene Ontology annotations
Description: Catalysis of the reaction: phosphatidylglycerophosphate + H2O = phosphatidylglycerol + phosphate.
Identifier: GO:0008962
Parent terms: is a phosphatase activity
Aspect: molecular function
Evidence codes: IBA biological aspect of ancestor; IEA electronic annotation

Genes annotated directly (1):
- PTPMT1 (protein tyrosine phosphatase mitochondrial 1): enables, IEA; IBA
